Organism: Homo sapiens
Source: Orphanet rare diseases and associated genes

Associated genes (1):
- UTP4 (UTP4 small subunit processome component): disease-causing germline mutation(s), PMID:12417987

Disease: Hereditary North American Indian childhood cirrhosis
Hereditary North American Indian childhood cirrhosis is a severe autosomal recessive intrahepatic cholestasis that has only been described in aboriginal children from northwestern Quebec. Manifesting first as transient neonatal jaundice, the disease evolves into periportal fibrosis and cirrhosis during a period ranging from childhood to adolescence.
Identifier: ORPHA:168583
Parent terms: is a Progressive familial intrahepatic cholestasis
